Organism: Danio rerio
Source: Gene Ontology annotations
Aspect: biological process
Evidence codes: IEA electronic annotation

Genes annotated directly (1):
- cdt1 (chromatin licensing and DNA replication factor 1): involved in, IEA

Further genes annotated to more specific terms (1):
cdc45

GO term: DNA replication preinitiation complex assembly
The aggregation, arrangement and bonding together of a set of components to form the DNA replication preinitiation complex, a protein-DNA complex that is assembled at DNA replication origins as part of initiation of DNA replication. The complex consists of proteins that initiate the DNA binding, melt the helix and enable helicase activity.
Identifier: GO:0071163
Synonyms: DNA replication preinitiation complex formation; pre-IC complex assembly
Parent terms: is a cell cycle process; is a protein-DNA complex assembly; part of nuclear DNA replication
Child terms with annotated genes: mitotic DNA replication preinitiation complex assembly (1)
